Organism: Aspergillus nidulans FGSC A4
Source: Gene Ontology annotations
Aspect: biological process
Evidence codes: IBA biological aspect of ancestor; IEA electronic annotation

Genes annotated directly: involved in, IEA (4):
ANIA_06979, fmn1, ANIA_03197, ANIA_10981

Genes annotated directly: involved in, IBA; IEA (4):
- ANIA_04231
- ANIA_05497 (3,4-dihydroxy-2-butanone-4-phosphate synthase RIB3)
- ANIA_10718 (lumazine synthase RIB4)
- riboB (GTP cyclohydrolase II)

GO term: riboflavin biosynthetic process
The chemical reactions and pathways resulting in the formation of riboflavin (vitamin B2), the precursor for the coenzymes flavin mononucleotide (FMN) and flavin adenine dinucleotide (FAD).
Identifier: GO:0009231
Synonyms: riboflavin anabolism; riboflavin biosynthesis; riboflavin formation; riboflavin synthesis; vitamin B2 biosynthesis; vitamin B2 biosynthetic process
Parent terms: is a riboflavin metabolic process; is a water-soluble vitamin biosynthetic process; is a flavin-containing compound biosynthetic process
